oligopeptide transmembrane transporter activity
Candida dubliniensis CD36, Gene Ontology annotations

Enables the transfer of oligopeptides from one side of a membrane to the other. Oligopeptides are molecules that contain a small number (2 to 20) of amino-acid residues connected by peptide linkages.

Identifier: GO:0035673
Parent terms: is a transmembrane transporter activity
Child terms with annotated genes: ABC-type oligopeptide transporter activity (1); tetrapeptide transmembrane transporter activity (1)
Aspect: molecular function
Evidence codes: IEA electronic annotation

Genes annotated directly: enables, IEA (7):
- OPT7 (Opt7p)
- CD36_27970 (putative oligopeptide transporter)
- CD36_27200 (putative oligopeptide transporter)
- OPT8 (Opt8p)
- OPT4 (Opt4p)
- OPT6 (Opt6p)
- OPT5 (Opt5p)

Further genes annotated to more specific terms (2):
- CD36_27190 (putative oligopeptide transporter)
- HST6 (ATP-binding cassette alpha-factor transporter)
